Gene list: mrpl4
Species: Homo sapiens
Database: Harmonizome dataset GeneRIF Biological Term Annotations
Description: mitochondrial ribosomal protein L4. Mammalian mitochondrial ribosomal proteins are encoded by nuclear genes and help in protein synthesis within the mitochondrion. Mitochondrial ribosomes (mitoribosomes) consist of a small 28S subunit and a large 39S subunit. They have an estimated 75% protein to rRNA composition compared to prokaryotic ribosomes, where this ratio is reversed. Another difference between mammalian mitoribosomes and prokaryotic ribosomes is that the latter contain a 5S rRNA. Among different species, the proteins comprising the mitoribosome differ greatly in sequence, and sometimes in biochemical properties, which prevents easy recognition by sequence homology. This gene encodes a 39S subunit protein. Sequence analysis identified alternatively spliced variants that encode different protein isoforms. [provided by RefSeq, Jul 2008] (NCBI Entrez Gene Database, 51073)
Set type: biological term
Association: gene-biological term associations from literature-supported statements describing functions of genes
Measurement: association by literature curation

Genes (2):
MRPL4 TNF
